Organism: Sus scrofa
Source: Gene Ontology annotations
Aspect: biological process
Evidence codes: IEA electronic annotation

Genes annotated directly (3):
- EXOSC3 (exosome component 3): involved in, IEA
- EXOSC4 (exosome component 4): involved in, IEA
- EXOSC6 (exosome component 6): involved in, IEA

Further genes annotated to more specific terms (4):
A0A287A3I4 A0A8D1IP51 AICDA CDADC1

GO term: DNA deamination
The removal of an amino group from a nucleotide base in DNA. An example is the deamination of cytosine to produce uracil.
Identifier: GO:0045006
Parent terms: is a DNA modification
Child terms with annotated genes: DNA cytosine deamination (4)
